Organism: Homo sapiens
Source: Enrichr library DSigDB
Set type: genes related to a drug: targets, kinase assay hits, perturbation signatures and literature links
Resource: http://tanlab.ucdenver.edu/DSigDB/DSigDBv1.0/

Genes (74):
- ABCB1 (ATP binding cassette subfamily B member 1)
- ABCG2 (ATP binding cassette subfamily G member 2 (JR blood group))
- AHR (aryl hydrocarbon receptor)
- AKR1C1 (aldo-keto reductase family 1 member C1)
- AKT2 (AKT serine/threonine kinase 2)
- AR (androgen receptor)
- CADM1 (cell adhesion molecule 1)
- CBR3 (carbonyl reductase 3)
- CELSR2 (cadherin EGF LAG seven-pass G-type receptor 2)
- CLDN17 (claudin 17)
- COL2A1 (collagen type II alpha 1 chain)
- COL4A6 (collagen type IV alpha 6 chain)
- CXCL8 (C-X-C motif chemokine ligand 8)
- CYP1A1 (cytochrome P450 family 1 subfamily A member 1)
- CYP1A2 (cytochrome P450 family 1 subfamily A member 2)
- CYP1B1 (cytochrome P450 family 1 subfamily B member 1)
- ERBB2 (erb-b2 receptor tyrosine kinase 2)
- ESR1 (estrogen receptor 1)
- ETS1 (ETS proto-oncogene 1, transcription factor)
- FGF9 (fibroblast growth factor 9)
- FLNB (filamin B)
- FOS (Fos proto-oncogene, AP-1 transcription factor subunit)
- FREM1 (FRAS1 related extracellular matrix 1)
- GSTM1 (glutathione S-transferase mu 1)
- HIF1A (hypoxia inducible factor 1 subunit alpha)
- HMOX1 (heme oxygenase 1)
- HSD17B10 (hydroxysteroid 17-beta dehydrogenase 10)
- HSPB1 (heat shock protein family B (small) member 1)
- IER3 (immediate early response 3)
- ITGA2 (integrin subunit alpha 2)
- JUN (Jun proto-oncogene, AP-1 transcription factor subunit)
- KHK (ketohexokinase)
- KLK3 (kallikrein related peptidase 3)
- LGALS1 (galectin 1)
- MAPK14 (mitogen-activated protein kinase 14)
- MIR1180 (microRNA 1180)
- MIR1275 (microRNA 1275)
- MIR1301 (microRNA 1301)
- MIR181D (microRNA 181d)
- MIR198 (microRNA 198)
- MIR200C (microRNA 200c)
- MIR22 (microRNA 22)
- MIR221 (microRNA 221)
- MIR23B (microRNA 23b)
- MIR33A (microRNA 33a)
- MIR629 (microRNA 629)
- MIR658 (microRNA 658)
- MIRLET7B (microRNA let-7b)
- MMP1 (matrix metallopeptidase 1)
- MMP25 (matrix metallopeptidase 25)
- MYLK (myosin light chain kinase)
- NDC80 (NDC80 kinetochore complex component)
- NFE2L2 (NFE2 like bZIP transcription factor 2)
- NFKB1 (nuclear factor kappa B subunit 1)
- NQO1 (NAD(P)H quinone dehydrogenase 1)
- NR1H4 (nuclear receptor subfamily 1 group H member 4)
- NR3C1 (nuclear receptor subfamily 3 group C member 1)
- PAH (phenylalanine hydroxylase)
- PARP1 (poly(ADP-ribose) polymerase 1)
- PCDHGA8 (protocadherin gamma subfamily A, 8)
- PKD1 (polycystin 1, transient receptor potential channel interacting)
- RELN (reelin)
- RHOC (ras homolog family member C)
- RXRA (retinoid X receptor alpha)
- SHC3 (SHC adaptor protein 3)
- SNAI1 (snail family transcriptional repressor 1)
- SPTLC1 (serine palmitoyltransferase long chain base subunit 1)
- THRB (thyroid hormone receptor beta)
- TIMP1 (TIMP metallopeptidase inhibitor 1)
- TIPARP (TCDD inducible poly(ADP-ribose) polymerase)
- TLN2 (talin 2)
- UGT1A6 (UDP glucuronosyltransferase family 1 member A6)
- UGT1A7 (UDP glucuronosyltransferase family 1 member A7)
- VAV3 (vav guanine nucleotide exchange factor 3)

Set: Benzo[k]fluoranthene CTD 00001069
